Sparse lateral eyebrow
Homo sapiens, Enrichr library DisGeNET

Set type: genes associated with a disease
Resource: https://www.disgenet.org

Genes (14):
- EDARADD (EDAR associated via death domain)
- HNRNPK (heterogeneous nuclear ribonucleoprotein K)
- IRX5 (iroquois homeobox 5)
- KDM6A (lysine demethylase 6A)
- KMT2D (lysine methyltransferase 2D)
- LIG4 (DNA ligase 4)
- NECTIN1 (nectin cell adhesion molecule 1)
- NSUN2 (NOP2/Sun RNA methyltransferase 2)
- PQBP1 (polyglutamine binding protein 1)
- RAP1A (RAP1A, member of RAS oncogene family)
- RAP1B (RAP1B, member of RAS oncogene family)
- TBX3 (T-box transcription factor 3)
- TRPS1 (transcriptional repressor GATA binding 1)
- TWIST2 (twist family bHLH transcription factor 2)
